Organism: Mus musculus
Source: miEAA, GO Annotations indirect mature

microRNAs (27):
- mmu-let-7a-5p
- mmu-miR-122-5p
- mmu-miR-136-5p
- mmu-miR-140-3p
- mmu-miR-140-5p
- mmu-miR-146b-5p
- mmu-miR-15a-5p
- mmu-miR-18a-5p
- mmu-miR-18b-5p
- mmu-miR-196a-5p
- mmu-miR-23b-3p
- mmu-miR-23b-5p
- mmu-miR-24-3p
- mmu-miR-26a-5p
- mmu-miR-27a-3p
- mmu-miR-27b-3p
- mmu-miR-324-3p
- mmu-miR-329-3p
- mmu-miR-33-5p
- mmu-miR-34b-5p
- mmu-miR-362-3p
- mmu-miR-466f-3p
- mmu-miR-466q
- mmu-miR-467f
- mmu-miR-497b
- mmu-miR-669c-3p
- mmu-miR-7b-5p

microRNA set: SMAD protein complex (GO:0071141)
